# HOXC11 (homeobox C11)

Organism: Homo sapiens
Source: ChEA3 tissue library, liver
Content: genes co-expressed with the factor in samples of this tissue

Co-expressed genes (300):
HOXC13, HOXC10, TEX36, BEGAIN, TRIP13, FOXL2, SH3GL2, SLC7A5, CALHM3, IGFL1P1, FOXN1, MYO10, EIF1P4, CCN5, HOXC9, SPMAP2, FAM81A, HCN2, EEF1A2, CTC-295J13.3, CCT5, FOLR1, FOXE1, NYAP2, CD55,
AC016717.1, HMX3, KIF26A, DLX4, SPINK13, RP11-810P12.1, FTSJ1, HNRNPA1P38, HUWE1, KIAA1549, SMC1A, WNT10B, GLP2R, MYO1E, PASD1, FBXL16, JPH3, CRTC3, SET, HOXC6, OR2Z1, OR51B4, KCNJ18, NKD2, GPR156,
SPDL1, RNF182, CLPTM1L, LRFN4, KCNJ12, HOXC5, LLNLR-271C9.1, FOXL2NB, SPINK5, LY6K, PODXL2, GBX2, NUP160, CCDC166, MCM2, DMRTA2, ICE1, SBK3, SLC6A7, TRABD2A, RP1-258N20.3, SLC16A6, MCIDAS, ZNF860, NPM1P9,
TKT, BASP1, ALPP, AHRR, HPDL, NCAPD2, RP11-373E16.1, SIX2, RPL7P3, CREG2, LRP8, NSUN2, KLHL35, TBC1D28, C5orf34, PKN3, NUP188, CTD-2228K2.2, MFSD12, CDC6, CEP55, FOXM1, GART, TBX1, RP11-622C24.1,
YBX1, HOXA13, OR51B3P, SNRNP200, HORMAD1, ANLN, OLR1, TCOF1, POLA1, CAD, RIBC2, PLCD3, COL6A4P1, CHRM4, ART1, CEP72, SHISAL1, KRT80, RFWD3, UHRF1, EN2, DRGX, RNF212, PRSS21, IQGAP1,
MN1, NCOR2, CIZ1, OR51B8P, RP6-24A23.6, OR51B2, IRS4, MGAT5B, RRM1, PIK3C2B, CHAF1A, CCDC92B, DYNC2I2, LMO1, EXOSC2, NCAPG2, PRRC2B, RAD21, AC138647.1, RP11-451F20.1, OR51C1, RACGAP1, SIM2, ADCY3, PLP2,
TMEM178B, DBF4B, HMG20B, KIF18B, CCT8, TIMELESS, ALPI, LDHB, NPM1, OR51B5, SP9, EIF2S3, DROSHA, RAN, PPM1G, SEL1L2, RARG, RFC5, NPTX1, KCNK15, RP11-472G23.3, SLC12A3, BACE2, CDK16, LIMA1,
OR51M1, MYBL2, TONSL, C20orf141, CSE1L, SMIM45, PRICKLE3, HNRNPA1P33, BCOR, MMP17, ZMYND19, RPL12, PITX1, RP11-666O2.4, HR, SCML2P1, MPP2, INCENP, ASF1B, RHOV, CHD3, IPO7, TEAD1, AVPR2, KRT9,
NUP210, CDC45, GOLGA8UP, PGAM5, POLA2, UNG, CITED1, PIWIL3, HOXC8, PRPF8, NDC1, MUC12, CTD-2287O16.3, NCR3LG1, TINCR, MCM3, KCNQ2, GRIN2D, RP11-546B8.6, HDAC1, GTF2IRD1, RP1-290F12.3, PBK, PLEC, GTF3C4,
PRC1, ZWILCH, CDKN2A, FANCA, SSRP1, ARHGAP39, ECT2, RPL35, CHML, PSMC3IP, SLC38A1, PPP1R26, WHRN, EXO1, RIMS4, DPY19L2P5, CDK5R2, IRAK1, RP11-216L13.21, NONO, ELF4, RAET1K, SAMD11, PITPNM1, SPINK6,
RP11-429A20.2, AVPI1, E2F7, MSLNL, PPEF1, L1CAM, ANKRD13B, FBN2, EYA4, TCAM1P, ITPR1, RP11-157J24.1, PFKM, NHS, ALPG, DYNC1H1, EGFR, FZD10, RPL8, CBX2, DDX23, ZIC2, SNRPA1, FEN1, PIERCE2,
HNRNPAB, TMEM250, BTBD3, DTL, SCARA5, ARTN, AC005559.3, HS6ST3, AK4P3, RAD1, PTDSS2, IMPDH1, KIF23, NOLC1, SF3B3, RAB35, AP000705.6, GAL, ARL14EPL, TLX3, ENTR1, TARS1, TSR1, KRTAP4-1, TICRR
